# RVH-421

Organism: Homo sapiens
Source: Harmonizome dataset COSMIC Cell Line Gene CNV Profiles
Set type: cell line
Association: gene-cell line associations by copy number variation of gene across cell lines
Measurement: copy number variation by microarray

High copy number (1):
CNTN5

Low copy number (3):
- GSTTP2 (glutathione S-transferase theta pseudogene 2)
- LOC391322 (D-dopachrome tautomerase-like)
- GSTT1 (glutathione S-transferase theta 1)
